# Regulation of Microvillus Assembly (GO:0032534)

Organism: Homo sapiens
Source: Enrichr library GO Biological Process 2026
Set type: genes annotated to a Gene Ontology biological process
Resource: http://www.geneontology.org/

Genes (9):
- ATP8B1 (ATPase phospholipid transporting 8B1)
- FSCN1 (fascin actin-bundling protein 1)
- PODXL (podocalyxin like)
- RAP1GAP (RAP1 GTPase activating protein)
- RAP2A (RAP2A, member of RAS oncogene family)
- RAPGEF2 (Rap guanine nucleotide exchange factor 2)
- RAPGEF6 (Rap guanine nucleotide exchange factor 6)
- STK26 (serine/threonine kinase 26)
- TNIK (TRAF2 and NCK interacting kinase)
